Gene set: Cowpox virus vCCI or CPXV003 protein (gene: vCCI)
Species: Homo sapiens
Database: Enrichr library Virus-Host PPI P-HIPSTer 2020
Set type: human proteins that interact, or are predicted to interact, with a virus or viral protein
Resource: http://phipster.org/

Genes (37):
- ARRB2 (arrestin beta 2)
- BAG3 (BAG cochaperone 3)
- CCL11 (C-C motif chemokine ligand 11)
- CCL13 (C-C motif chemokine ligand 13)
- CCL14 (C-C motif chemokine ligand 14)
- CCL16 (C-C motif chemokine ligand 16)
- CCL17 (C-C motif chemokine ligand 17)
- CCL18 (C-C motif chemokine ligand 18)
- CCL19 (C-C motif chemokine ligand 19)
- CCL23 (C-C motif chemokine ligand 23)
- CCL24 (C-C motif chemokine ligand 24)
- CCL26 (C-C motif chemokine ligand 26)
- CCL3 (C-C motif chemokine ligand 3)
- CCL3L1 (C-C motif chemokine ligand 3 like 1)
- CCL4 (C-C motif chemokine ligand 4)
- CCL4L1 (C-C motif chemokine ligand 4 like 1)
- CCL5 (C-C motif chemokine ligand 5)
- CCL7 (C-C motif chemokine ligand 7)
- CCL8 (C-C motif chemokine ligand 8)
- CDK2 (cyclin dependent kinase 2)
- CSNK2A1 (casein kinase 2 alpha 1)
- CX3CL1 (C-X3-C motif chemokine ligand 1)
- EP300 (EP300 lysine acetyltransferase)
- GRB2 (growth factor receptor bound protein 2)
- ITGA4 (integrin subunit alpha 4)
- RB1 (RB transcriptional corepressor 1)
- RBL1 (RB transcriptional corepressor like 1)
- SFN (stratifin)
- SRC (SRC proto-oncogene, non-receptor tyrosine kinase)
- STAT1 (signal transducer and activator of transcription 1)
- STAT3 (signal transducer and activator of transcription 3)
- YWHAB (tyrosine 3-monooxygenase/tryptophan 5-monooxygenase activation protein beta)
- YWHAE (tyrosine 3-monooxygenase/tryptophan 5-monooxygenase activation protein epsilon)
- YWHAG (tyrosine 3-monooxygenase/tryptophan 5-monooxygenase activation protein gamma)
- YWHAH (tyrosine 3-monooxygenase/tryptophan 5-monooxygenase activation protein eta)
- YWHAQ (tyrosine 3-monooxygenase/tryptophan 5-monooxygenase activation protein theta)
- YWHAZ (tyrosine 3-monooxygenase/tryptophan 5-monooxygenase activation protein zeta)
